Gene-disease associations from all sources, text mining included, DisGeNET
Organism: Homo sapiens

MECKEL SYNDROME, TYPE 6 (disorder): CC2D2A
MECKEL SYNDROME, TYPE 6, MODIFIER OF: WDPCP
MECKEL SYNDROME, TYPE 8: TCTN2
MECKEL SYNDROME, TYPE 9: B9D1
MEESTER-LOEYS SYNDROME: BGN
MEGA-CORPUS-CALLOSUM SYNDROME WITH CEREBELLAR HYPOPLASIA AND CORTICAL MALFORMATIONS: MAST1, HOOK2
MEGALENCEPHALIC LEUKOENCEPHALOPATHY WITH SUBCORTICAL CYSTS 2A: HEPACAM, MYL7
MEGALENCEPHALIC LEUKOENCEPHALOPATHY WITH SUBCORTICAL CYSTS 2B, REMITTING, WITH MENTAL RETARDATION: HEPACAM
MEGALENCEPHALIC LEUKOENCEPHALOPATHY WITH SUBCORTICAL CYSTS 2B, REMITTING, WITH OR WITHOUT MENTAL RETARDATION: HEPACAM
MEGALENCEPHALY-CAPILLARY MALFORMATION-POLYMICROGYRIA SYNDROME, SOMATIC: PIK3CA
MEGALENCEPHALY-POLYMICROGYRIA-POLYDACTYLY-HYDROCEPHALUS SYNDROME 1: PIK3R2, CCND2, AKT3
MEGALENCEPHALY-POLYMICROGYRIA-POLYDACTYLY-HYDROCEPHALUS SYNDROME 2: AKT3
MEGALENCEPHALY-POLYMICROGYRIA-POLYDACTYLY-HYDROCEPHALUS SYNDROME 3: CCND2
MEGALOBLASTIC ANEMIA 1, FINNISH TYPE: CUBN
MEGALOBLASTIC ANEMIA 1, NORWEGIAN TYPE: AMN
MEIER-GORLIN SYNDROME 1: ORC1
MEIER-GORLIN SYNDROME 2: ORC4
MEIER-GORLIN SYNDROME 3: ORC6
MEIER-GORLIN SYNDROME 4: CDT1
MEIER-GORLIN SYNDROME 5: CDC6
MEIER-GORLIN SYNDROME 6: GMNN
MEIER-GORLIN SYNDROME 7: CDC45
MEIER-GORLIN SYNDROME 8: MCM5
MELANOMA, CUTANEOUS MALIGNANT, 1: PTEN
MELANOMA, CUTANEOUS MALIGNANT, SUSCEPTIBILITY TO, 10: POT1
MELANOMA, CUTANEOUS MALIGNANT, SUSCEPTIBILITY TO, 2: CDKN2A
MELANOMA, CUTANEOUS MALIGNANT, SUSCEPTIBILITY TO, 3: CDK4
MELANOMA, CUTANEOUS MALIGNANT, SUSCEPTIBILITY TO, 5: MC1R
MELANOMA, CUTANEOUS MALIGNANT, SUSCEPTIBILITY TO, 6: XRCC3, KLC1
MELANOMA, CUTANEOUS MALIGNANT, SUSCEPTIBILITY TO, 8: MITF, TYR
MELANOMA, CUTANEOUS MALIGNANT, SUSCEPTIBILITY TO, 9: TERT
MELANOMA-PANCREATIC CANCER SYNDROME: CDKN2A
MEMORY QUANTITATIVE TRAIT LOCUS: SKIV2L, WWC1
MEND SYNDROME: EBP, IDO1, KDR
MENINGIOMA, FAMILIAL, SUSCEPTIBILITY TO: PTEN, NF2, PDGFB, SMARCE1, SUFU
MENTAL RETARDATION AND DISTINCTIVE FACIAL FEATURES WITH OR WITHOUT CARDIAC DEFECTS: MED13L
MENTAL RETARDATION WITH LANGUAGE IMPAIRMENT AND AUTISTIC FEATURES: FOXP1
MENTAL RETARDATION WITH LANGUAGE IMPAIRMENT AND WITH OR WITHOUT AUTISTIC FEATURES: FOXP1
MENTAL RETARDATION, ANTERIOR MAXILLARY PROTRUSION, AND STRABISMUS: SOBP
MENTAL RETARDATION, AUTOSOMAL DOMINANT 10: CACNG2
